Set: Aspergillosis
Species: Homo sapiens
Database: Enrichr library Rare Diseases GeneRIF Gene Lists
Set type: genes associated with a disease
Resource: https://www.ncbi.nlm.nih.gov/gene/about-generif

Genes (85):
- SFTPD (surfactant protein D)
- CALCA (calcitonin related polypeptide alpha)
- CDKN1A (cyclin dependent kinase inhibitor 1A)
- IL1A (interleukin 1 alpha)
- HLA-DQB1 (major histocompatibility complex, class II, DQ beta 1)
- CEACAM5 (CEA cell adhesion molecule 5)
- IL1R1 (interleukin 1 receptor type 1)
- ITGAL (integrin subunit alpha L)
- CFTR (CF transmembrane conductance regulator)
- NLRC4 (NLR family CARD domain containing 4)
- CD40LG (CD40 ligand)
- ITGA5 (integrin subunit alpha 5)
- LY96 (lymphocyte antigen 96)
- TNFRSF1B (TNF receptor superfamily member 1B)
- ITGB1 (integrin subunit beta 1)
- LMAN1 (lectin, mannose binding 1)
- TLR5 (toll like receptor 5)
- MAPK1 (mitogen-activated protein kinase 1)
- ENPP3 (ectonucleotide pyrophosphatase/phosphodiesterase 3)
- MBL2 (mannose binding lectin 2)
- S100A9 (S100 calcium binding protein A9)
- CYBB (cytochrome b-245 beta chain)
- CCL17 (C-C motif chemokine ligand 17)
- CXCL8 (C-X-C motif chemokine ligand 8)
- IL1B (interleukin 1 beta)
- IFNB1 (interferon beta 1)
- IL6 (interleukin 6)
- UNC13D (unc-13 homolog D)
- TLR9 (toll like receptor 9)
- PLAT (plasminogen activator, tissue type)
- SFTPA2 (surfactant protein A2)
- SYK (spleen associated tyrosine kinase)
- HLA-DRB1 (major histocompatibility complex, class II, DR beta 1)
- LTA (lymphotoxin alpha)
- TLR1 (toll like receptor 1)
- STAT1 (signal transducer and activator of transcription 1)
- MYD88 (MYD88 innate immune signal transduction adaptor)
- TICAM1 (TIR domain containing adaptor molecule 1)
- TLR3 (toll like receptor 3)
- TNFRSF1A (TNF receptor superfamily member 1A)
- STAT3 (signal transducer and activator of transcription 3)
- CARD9 (caspase recruitment domain family member 9)
- IL15 (interleukin 15)
- EEA1 (early endosome antigen 1)
- IL4R (interleukin 4 receptor)
- IL10 (interleukin 10)
- PPP3CA (protein phosphatase 3 catalytic subunit alpha)
- AGER (advanced glycosylation end-product specific receptor)
- CD209 (CD209 molecule)
- SFTPA1 (surfactant protein A1)
- TLR6 (toll like receptor 6)
- FCN3 (ficolin 3)
- TLR4 (toll like receptor 4)
- DEFB1 (defensin beta 1)
- IL1RN (interleukin 1 receptor antagonist)
- TPMT (thiopurine S-methyltransferase)
- TLR10 (toll like receptor 10)
- SPI1 (Spi-1 proto-oncogene)
- NCF2 (neutrophil cytosolic factor 2)
- CXCL10 (C-X-C motif chemokine ligand 10)
- KLF4 (KLF transcription factor 4)
- CLEC4E (C-type lectin domain family 4 member E)
- IL4I1 (interleukin 4 induced 1)
- IL17A (interleukin 17A)
- CYP2C19 (cytochrome P450 family 2 subfamily C member 19)
- TREM1 (triggering receptor expressed on myeloid cells 1)
- MAPK14 (mitogen-activated protein kinase 14)
- PTX3 (pentraxin 3)
- NCF1 (neutrophil cytosolic factor 1)
- IFNG (interferon gamma)
- IL2RG (interleukin 2 receptor subunit gamma)
- S100B (S100 calcium binding protein B)
- FCN1 (ficolin 1)
- CLEC6A (C-type lectin domain containing 6A)
- TLR2 (toll like receptor 2)
- HIF1A (hypoxia inducible factor 1 subunit alpha)
- CLEC7A (C-type lectin domain containing 7A)
- PLG (plasminogen)
- IL12B (interleukin 12B)
- NLRP3 (NLR family pyrin domain containing 3)
- CHIT1 (chitinase 1)
- MAPK3 (mitogen-activated protein kinase 3)
- TNF (tumor necrosis factor)
- FCN2 (ficolin 2)
- TNFRSF9 (TNF receptor superfamily member 9)
